# aggresome (GO:0016235)

Organism: Caenorhabditis elegans
Source: WormEnrichr library Coexpression Predicted GO Cellular Component 2018
Set type: genes predicted for the term from their co-expression with genes already linked to it

Genes (96):
- aakb-1 (5'-AMP-activated protein kinase subunit beta-1)
- ain-1 (ALG-1 INteracting protein)
- anmt-1 (Nicotinamide N-methyltransferase)
- apl-1 (Amyloid-beta-like protein)
- bgal-1 (Beta-galactosidase)
- C04F12.8 (Protein-tyrosine-phosphatase)
- C27F2.4 (Methyltransferase BUD23)
- C36E6.2 (Nbr1 FW domain-containing protein)
- C55A1.1 (Seven TM Receptor)
- cdd-1 (Cytidine deaminase)
- ceh-16 (Homeobox protein engrailed-like ceh-16)
- ceh-20 (Homeobox protein ceh-20)
- ceh-48 (One cut domain family member)
- cit-1.2 (Cyclin-T1.2)
- cki-1 (Cyclin-dependent kinase inhibitor 1)
- cox-5B (COX5B-domain-containing protein)
- crtc-1 (CREB-regulated transcription coactivator 1 homolog)
- dct-1 (NIP3 homolog)
- dhcr-7 (7-dehydrocholesterol reductase)
- dsh-1 (DiSHevelled related)
- dyf-6 (Intraflagellar transport protein 46 homolog)
- egl-9 (Hypoxia-inducible factor prolyl hydroxylase)
- elt-3 (Transcription factor elt-3)
- elt-6 (Transcription factor elt-6)
- emre-1 (Essential MCU regulator, mitochondrial)
- epg-9 (Autophagy-related protein 101)
- F23C8.13 (PDZ domain-containing protein)
- F30A10.9 (PIN domain-containing protein)
- F36D4.4 (G-protein coupled receptors family 1 profile domain-containing protein)
- F54E7.9 (N-terminal methionine N(alpha)-acetyltransferase NatE)
- fos-1 (Transcription factor fos-1)
- fox-1 (Sex determination protein fox-1)
- gcy-35 (Guanylate cyclase domain-containing protein;Soluble guanylate cyclase gcy-35)
- gfrp-1 (GTP cyclohydrolase 1 feedback regulatory protein)
- gnrr-2 (G-protein coupled receptors family 1 profile domain-containing protein)
- grdn-1 (Girdin homolog)
- his-71 (Histone H3.3 type 1)
- hmr-1 (Cadherin-related hmr-1)
- hot-4 (Homolog of Odr-2 (Two))
- irx-1 (Putative iroquois-class homeodomain protein irx-1)
- ldb-1 (LIM domain-binding protein 1;LIM interaction domain-containing protein)
- let-381 (Forkhead box protein F)
- lgc-54 (Ligand-Gated ion Channel)
- lhpp-1 (Phospholysine phosphohistidine inorganic pyrophosphate phosphatase)
- lin-26 (Transcription factor lin-26)
- mab-5 (Homeobox protein mab-5)
- maea-1 (E3 ubiquitin-protein transferase MAEA)
- mgl-1 (G-protein coupled receptors family 3 profile domain-containing protein;putative metabotropic glutamate receptor mgl-1)
- mlc-3 (EF-hand domain-containing protein;Myosin, essential light chain)
- ndx-9 (NAD(+) diphosphatase;NAD-capped RNA hydrolase ndx-9)
- nhj-1 (MRG domain-containing protein)
- nnt-1 (NAD(P) transhydrogenase, mitochondrial)
- nsy-7 (Transcription factor nsy-7)
- obr-3 (PH domain-containing protein)
- pab-2 (Polyadenylate-binding protein)
- pha-4 (Defective pharyngeal development protein 4)
- pmk-1 (Mitogen-activated protein kinase pmk-1)
- pptr-1 (Serine/threonine-protein phosphatase 2A regulatory subunit pptr-1)
- pros-1 (Homeobox protein prospero homolog 1)
- ptp-4A2 (TYR_PHOSPHATASE_2 domain-containing protein)
- R09D1.13 (Protein kinase domain-containing protein)
- rcan-1 (Calcipressin-like protein)
- somi-1 (Zinc finger protein somi-1)
- sox-3 (Transcription factor sox-3)
- str-101 (Serpentine receptor class r-10)
- str-102 (Serpentine receptor class r-10)
- str-136 (Serpentine receptor class r-10)
- str-178 (Serpentine receptor class r-10)
- str-217 (G-protein coupled receptor str-217)
- str-250 (Seven TM Receptor)
- str-88 (Serpentine receptor class r-10)
- sucl-1 (Succinate--CoA ligase)
- sup-12 (RRM domain-containing protein)
- svh-2 (Tyrosine-protein kinase receptor svh-2)
- tnc-2 (Troponin C)
- trx-1 (Thioredoxin-1)
- tsp-15 (Tetraspanin-15)
- tsp-20 (Tetraspanin)
- tsp-9 (Tetraspanin)
- tth-1 (Thymosin beta)
- twk-18 (TWiK family of potassium channels protein 18)
- twk-48 (Potassium channel domain-containing protein)
- twk-49 (Potassium channel domain-containing protein)
- unc-62 (Homeobox protein unc-62)
- unc-87 (Protein unc-87)
- unc-96 (CRE-UNC-96 protein)
- unc-97 (LIM domain-containing protein unc-97)
- vab-3 (Paired box protein 6 homolog)
- vab-8 (Kinesin-like protein vab-8)
- vha-19 (V-type proton ATPase subunit S1)
- vha-2 (V-type proton ATPase 16 kDa proteolipid subunit c 3)
- vha-3 (V-type proton ATPase 16 kDa proteolipid subunit 2/3)
- Y53G8B.1 (maleylacetoacetate isomerase)
- Y94A7B.11 (Reactive oxygen species modulator 1)
- zfp-3 (C3H1-type domain-containing protein)
- ZK1053.7 (pseudo)
